Organism: Canis lupus familiaris
Source: Gene Ontology annotations
Aspect: biological process
Evidence codes: IEA electronic annotation

Genes annotated directly (1):
- MIF (macrophage migration inhibitory factor): involved in, IEA

Further genes annotated to more specific terms (8):
- CD74 (CD74 molecule)
- DDX1 (DEAD-box helicase 1)
- DDX21 (DExD-box helicase 21)
- DHX36 (DEAH-box helicase 36)
- KIT (KIT proto-oncogene, receptor tyrosine kinase)
- NR4A3 (nuclear receptor subfamily 4 group A member 3)
- SEMA7A (semaphorin 7A)
- WNT5A (Wnt family member 5A)

GO term: positive regulation of myeloid leukocyte cytokine production involved in immune response
Any process that modulates the rate, frequency, or extent of the production of a cytokine that contributes to the immune response.
Identifier: GO:0061081
Parent terms: is a positive regulation of cytokine production involved in immune response
Regulates: positively regulates myeloid leukocyte cytokine production
Child terms with annotated genes: positive regulation of myeloid dendritic cell cytokine production (3); positive regulation of mast cell cytokine production (2); positive regulation of macrophage cytokine production (3)
